Organism: Homo sapiens
Source: Enrichr library lncHUB lncRNA Co-Expression
Set type: genes whose expression correlates most with the named gene across public RNA-seq samples
Resource: https://amp.pharm.mssm.edu/lnchub/

Genes (100):
- S100A11 (S100 calcium binding protein A11)
- MPZL2 (myelin protein zero like 2)
- TRAPPC3 (trafficking protein particle complex subunit 3)
- ACYP1 (acylphosphatase 1)
- RHOV (ras homolog family member V)
- CAPNS2 (calpain small subunit 2)
- ALG1L1P (ALG1 like 1, pseudogene)
- CLIC3 (CLIC family member 3)
- TMEM40 (transmembrane protein 40)
- NECTIN4 (nectin cell adhesion molecule 4)
- KIF22 (kinesin family member 22)
- SPINT1 (serine peptidase inhibitor, Kunitz type 1)
- LYLDT1 (lysosomal-lipid droplet tether 1)
- PAK6 (p21 (RAC1) activated kinase 6)
- ARHGEF19 (Rho guanine nucleotide exchange factor 19)
- TEDC1 (tubulin epsilon and delta complex 1)
- RMI2 (RecQ mediated genome instability 2)
- GRHL1 (grainyhead like transcription factor 1)
- JMJD7 (jumonji domain containing 7)
- CRYBG2 (crystallin beta-gamma domain containing 2)
- ARL4D (ARF like GTPase 4D)
- EFCAB11 (EF-hand calcium binding domain 11)
- MBD2 (methyl-CpG binding domain protein 2)
- PSMC1 (proteasome 26S subunit, ATPase 1)
- PRRG2 (proline rich and Gla domain 2)
- TXNDC17 (thioredoxin domain containing 17)
- B3GALT4 (beta-1,3-galactosyltransferase 4)
- MED6 (mediator complex subunit 6)
- RAB25 (RAB25, member RAS oncogene family)
- MPZL3 (myelin protein zero like 3)
- POU5F2 (POU domain class 5, transcription factor 2)
- ZNG1F (Zn regulated GTPase metalloprotein activator 1F)
- FKBPL (FKBP prolyl isomerase like)
- KDF1 (keratinocyte differentiation factor 1)
- ZNG1C (Zn regulated GTPase metalloprotein activator 1C)
- GJB5 (gap junction protein beta 5)
- REEP4 (receptor accessory protein 4)
- AP1M2 (adaptor related protein complex 1 subunit mu 2)
- ODF2L (outer dense fiber of sperm tails 2 like)
- S100A14 (S100 calcium binding protein A14)
- FAM110A (family with sequence similarity 110 member A)
- AOPEP (aminopeptidase O (putative))
- ADAM20 (ADAM metallopeptidase domain 20)
- PTTG1 (PTTG1 regulator of sister chromatid separation, securin)
- CCDC12 (coiled-coil domain containing 12)
- TRIM7 (tripartite motif containing 7)
- OSTF1 (osteoclast stimulating factor 1)
- JMJD7-PLA2G4B (JMJD7-PLA2G4B readthrough)
- THUMPD2 (THUMP domain 2 tRNA and snRNA guanosine methyltransferase)
- MAST4 (microtubule associated serine/threonine kinase family member 4)
- DUOX1 (dual oxidase 1)
- IQCC (IQ motif containing C)
- RAPGEFL1 (Rap guanine nucleotide exchange factor like 1)
- SEM1 (SEM1 26S proteasome subunit)
- TVP23C (trans-golgi network vesicle protein 23 homolog C)
- MKRN2OS (MKRN2 opposite strand)
- ARPC5L (actin related protein 2/3 complex subunit 5 like)
- KMT5A (lysine methyltransferase 5A)
- GLTP (glycolipid transfer protein)
- GPR87 (G protein-coupled receptor 87)
- HSPB1 (heat shock protein family B (small) member 1)
- TSLIG1 (tRNA splicing ligase complex subunit 1)
- BICDL2 (BICD family like cargo adaptor 2)
- ZBTB7C (zinc finger and BTB domain containing 7C)
- PITX1 (paired like homeodomain 1)
- IFT25 (intraflagellar transport 25)
- PTTG2 (pituitary tumor-transforming 2)
- MEMO1 (mediator of cell motility 1)
- CNKSR1 (connector enhancer of kinase suppressor of Ras 1)
- HES1 (hes family bHLH transcription factor 1)
- PLEKHN1 (pleckstrin homology domain containing N1)
- DPY30 (dpy-30 histone methyltransferase complex regulatory subunit)
- TMEM134 (transmembrane protein 134)
- PYM1 (PYM1 exon junction complex associated factor)
- UQCC2 (ubiquinol-cytochrome c reductase complex assembly factor 2)
- POLR2H (RNA polymerase II, I and III subunit H)
- RNF223 (ring finger protein 223)
- CLMB (calcimembrin)
- CSTA (cystatin A)
- TRMT44 (tRNA methyltransferase 44 homolog)
- ZNG1E (Zn regulated GTPase metalloprotein activator 1E)
- CSTB (cystatin B)
- EVPL (envoplakin)
- THOC3 (THO complex subunit 3)
- GNA15 (G protein subunit alpha 15)
- IKZF2 (IKAROS family zinc finger 2)
- VCPKMT (valosin containing protein lysine methyltransferase)
- PARD6G (par-6 family cell polarity regulator gamma)
- PLA2G4B (phospholipase A2 group IVB)
- ZNF750 (zinc finger protein 750)
- TSTD1 (thiosulfate sulfurtransferase like domain containing 1)
- DYNC2I2 (dynein 2 intermediate chain 2)
- KRT13 (keratin 13)
- GJA9 (gap junction protein alpha 9)
- SYTL1 (synaptotagmin like 1)
- ZNG1B (Zn regulated GTPase metalloprotein activator 1B)
- ZNRF1 (zinc and ring finger 1)
- GRHL3 (grainyhead like transcription factor 3)
- TACSTD2 (tumor associated calcium signal transducer 2)
- DUOXA1 (dual oxidase maturation factor 1)

Set: MAST4-AS1
